Organism: Sus scrofa
Source: Gene Ontology annotations
Aspect: biological process
Evidence codes: IEA electronic annotation; ISS sequence or structural similarity

Genes annotated directly (2):
- BMPR1B (bone morphogenetic protein receptor type 1B): involved in, IEA
- TYRO3 (TYRO3 protein tyrosine kinase): involved in, ISS

Further genes annotated to more specific terms (16):
EGR1, FSHB, FSHR, INHBA, LHCGR, MDK, NPPC, NPR2, NRIP1, PTN, SLIT2, SLIT3, STAT5A, STAT5B, TNFAIP6, ZNF830

GO term: ovulation cycle
The type of sexual cycle seen in females, often with physiologic changes in the endometrium that recur at regular intervals during the reproductive years.
Identifier: GO:0042698
Parent terms: is a rhythmic process; is a multicellular organismal reproductive process
Child terms with annotated genes: ovulation cycle process (14); estrous cycle (3)
